microRNA set: NOVA2
Species: Homo sapiens
Database: miEAA, miRTarBase mature

microRNAs (43):
- hsa-miR-10b-3p
- hsa-miR-1236-3p
- hsa-miR-1249-5p
- hsa-miR-134-3p
- hsa-miR-149-3p
- hsa-miR-223-3p
- hsa-miR-3119
- hsa-miR-3173-3p
- hsa-miR-4277
- hsa-miR-4446-5p
- hsa-miR-4474-3p
- hsa-miR-4476
- hsa-miR-4510
- hsa-miR-4533
- hsa-miR-4659a-3p
- hsa-miR-4659b-3p
- hsa-miR-4715-3p
- hsa-miR-4722-3p
- hsa-miR-4728-5p
- hsa-miR-4753-3p
- hsa-miR-4755-5p
- hsa-miR-4779
- hsa-miR-5006-3p
- hsa-miR-500b-3p
- hsa-miR-584-3p
- hsa-miR-6127
- hsa-miR-6129
- hsa-miR-6130
- hsa-miR-6133
- hsa-miR-627-3p
- hsa-miR-6515-3p
- hsa-miR-6727-3p
- hsa-miR-6785-5p
- hsa-miR-6797-5p
- hsa-miR-6809-3p
- hsa-miR-6875-3p
- hsa-miR-6876-5p
- hsa-miR-6883-5p
- hsa-miR-6891-5p
- hsa-miR-7111-5p
- hsa-miR-7113-3p
- hsa-miR-7114-5p
- hsa-miR-766-5p
